# ZNF595 (zinc finger protein 595)

Organism: Homo sapiens
Source: ChEA3 tissue library, pancreas
Content: genes co-expressed with the factor in samples of this tissue

Co-expressed genes (300):
EFCAB10, TRDMT1, ZNF708, ZNF43, DTWD2, C6orf163, PRDM5, STPG2, ZNF737, RPL29P33, RP11-62E14.2, ZNF721, ZNF91, WDR17, RP11-117N2.2, AC007318.5, PDE7B, ZNF92, MSTN, RPL23AP87, OTULIN, C9orf85, ZNF208, CTD-2116N17.1, RPS27AP2,
RP11-484L7.1, RPS7P15, HIGD1AP14, NIFKP6, ZNF728, ZNF568, RP11-432N13.2, ZNF85, THAP10, ZNF676, TAS1R1, RPS4XP18, MTND1P32, BTBD10P2, RP5-1021I20.4, RP11-30L15.4, CTD-2015H6.2, MTCYBP14, RP4-814D15.1, RPL23AP31, RP11-203L2.3, EGFEM1P, QRSL1P3, VPS26AP1, EEF1A1P5,
LARP1P1, RPL21P103, RP3-472M2.2, YBX1P3, RNASE8, RPL21P47, RP11-420A21.1, ICE1, NPM1P32, CTB-50E14.5, RP11-175B9.3, ELK2BP, AC013429.4, PTTG1P1, ZNF430, RPL21P129, ZNF479, FCF1P5, RP11-953B20.2, RPL21P110, RP11-629O4.1, RPS26P3, RP11-959F10.5, GPATCH11P1, RPL21P71,
PIGPP3, RPL21P106, RP3-399J4.1, ZNF735, RP1-281H8.3, ACSM6, RP1-319M7.2, PIGPP2, CNOT7P2, NIFKP2, ZFRP1, EMILIN3, RP5-837M10.1, RP11-182N22.7, TLK1P1, RPL21P109, RP11-101E19.8, RP11-81H14.3, MAGOH2P, RP11-88E18.1, RP11-361A23.2, BNIP3P25, SLC25A6P3, RP11-47G4.1, ST13P10,
RPL21P66, ZNF679, RP11-58A17.2, ZNF725P, SLC25A15P2, CTD-2119L1.1, ZNF736P6Y, RP11-58H15.3, ST13P16, RP11-317B3.2, RP11-1082L8.1, RP11-341D18.6, CTB-1I21.2, RP3-509I19.1, SPHAR, RP11-791G16.4, ZNF736P5Y, SNX27, METTL15P3, RPL23AP78, PRELID3BP10, RP11-10F11.2, RP11-57B24.2, CTB-88F18.2, RPL21P136,
UBE2CP1, RP11-32B5.2, SYNJ2BP-COX16, RP11-162I7.2, RP11-760D2.4, RP11-112N19.1, RP5-1053E7.3, CHCHD3P3, RPL23AP18, RPL21P75, SLC9C1, MAPK6P2, OR10AE1P, RP11-293D9.2, RPL23AP73, FAM8A3P, RP11-225N10.3, CLIC1P1, RPL21P126, FKBP4P6, BEND3P2, RPL7P25, RP11-569A2.2, KLHL2P1, ZNF678,
ADH5P2, ATP5PBP1, RP4-607J2.1, ZNF355P, RP11-372K20.1, ST13P21, NPM1P10, ADH5P3, IL2, ZNF138, AC006445.7, RP11-73B8.1, CTD-2272G21.2, AL356289.1, TOMM20P1, FAM220BP, RP11-665C16.1, RPL23AP50, GAPDHP76, RP3-522P13.1, RP11-680E19.1, CTD-2122P11.1, ST13P20, RP11-813P10.2, RAP1AP,
RP11-255H23.2, RP11-274J15.2, IPO7P1, ST13P15, SMARCE1P2, RP11-204C16.4, CYCSP23, NPM1P27, RPL21P42, EBAG9, TPT1P14, RP13-346H10.2, OR8B7P, RPS27AP1, SMKR1, ZNF680, TMED11P, RPL21P43, PDSS2, CTD-2571L23.9, RP11-73M18.11, RP11-760D2.13, PDLIM1P1, ZNF461, HNRNPA1P66,
SF3A3P1, HNRNPA1P57, MTND2P32, RP11-557F20.2, KIAA1586, CTC-250P20.1, RPS6P22, ADAM7, ZNF626, SRFBP1, ZNF141, RP11-136C24.1, RPL23AP52, RP11-177C12.4, RP1-101G11.2, H2BP1, RP11-56H16.1, RPL7P45, RP1-102G20.4, RP11-444J21.2, RP11-214J9.1, ZNF107, ST13P13, RPL21P33, HNRNPA1P7,
RP4-792G4.3, LINS1, KRASP1, DBF4P1, AC002519.6, RP11-365D23.4, CTD-3018O17.6, SLC2A3P4, RP11-9D8.1, TFAMP1, RP11-539G18.1, AC073610.5, THAP12P9, AC092835.2, ACTG1P19, DSCR8, YWHAZP7, RP11-11C20.1, TTC23L, RP11-10G15.4, RP11-536C10.1, BTBD10P1, AC027612.1, XXBAC-B562F10.12, RP5-933K21.2,
GDI2P1, ADGRE4P, RPL23AP38, RP11-536C10.12, ADH5P4, AC010412.1, AC022405.1, RPL35P9, RPL3P11, FTH1P20, RAP1BP3, RGPD4, GGTLC2, RPL7P58, VDAC2P1, RPS3AP22, RC3H1, CROCCP5, RP4-814D15.2, RP11-3D23.1, CTAGE15, RPL5P26, RPL23AP95, RPL7P50, ZNF682,
POM121L14P, RPL29P22, HNRNPCP10, RP11-254A17.1, PDXDC2P, RP11-430C7.2, RP11-325E14.2, RBMXP1, CDC42P5, RP11-340I6.6, CYCSP38, CDC42P2, RP11-373E16.1, HES7, RAB28, RP3-355L5.3, RP11-69M1.3, RP11-454P7.1, AC013474.4, SEPTIN7P1, RPL21P2, HSPD1P8, AC009362.2, RPL21P107, EEF1A1P29
